# Trichiasis

Organism: Homo sapiens
Source: Harmonizome dataset DisGeNET Gene-Disease Associations
Set type: disease
Association: gene-disease associations curated from genetic association studies
Measurement: genetic association by data aggregation from genome-wide association and other genetic association studies

Inversion and rubbing of the eyelashes against the globe of the eye. (Human Phenotype Ontology, HP_0001128)

Genes (12):
- CCN2 (cellular communication network factor 2)
- CSF2 (colony stimulating factor 2)
- GJB2 (gap junction protein beta 2)
- HLA-B (major histocompatibility complex, class I, B)
- HLA-DRB1 (major histocompatibility complex, class II, DR beta 1)
- IFNG (interferon gamma)
- IL10 (interleukin 10)
- IL1B (interleukin 1 beta)
- MMP1 (matrix metallopeptidase 1)
- MMP7 (matrix metallopeptidase 7)
- S100A7 (S100 calcium binding protein A7)
- TNF (tumor necrosis factor)

Link: https://www.disgenet.org/browser/0/1/0/C0221259
